Cell type: Colonocyte, Colon
Species: Mus musculus
Database: CellMarker 2.0
Papers: Long-Term Culture Captures Injury-Repair Cycles of Colonic Stem Cells. Cell 2019 (PMID 31708126) | Microscopic examination of spatial transcriptomeusing Seq-Scope. Cell 2021 (PMID 34115981)
Tissue: Colon
Condition: normal

Marker genes (10):
- ALId14: experiment (PMID 31708126)
- ALId21: experiment (PMID 31708126)
- Aqp8 (aquaporin 8): experiment (PMID 31708126, 34115981)
- Ca4 (carbonic anhydrase 4): experiment (PMID 34115981)
- Cbr4 (carbonyl reductase 4): experiment (PMID 31708126)
- Saa1 (serum amyloid A 1): experiment (PMID 34115981)
- Slc12a8 (solute carrier family 12 (potassium/chloride transporters), member 8): experiment (PMID 31708126)
- Slc26a3 (solute carrier family 26, member 3): experiment (PMID 31708126)
- Slc6a19 (solute carrier family 6 (neurotransmitter transporter), member 19): experiment (PMID 31708126)
- Slc9a2 (solute carrier family 9 (sodium/hydrogen exchanger), member 2): experiment (PMID 31708126)
